craniosynostosis 6
Rattus norvegicus, Alliance of Genome Resources disease annotations

A craniosynostosis that has material basis in heterozygous mutation in the ZIC1 gene on chromosome 3q24.

Identifier: DOID:0061008
Synonyms: CRS6
Parent terms: is a autosomal dominant disease; is a craniosynostosis
Evidence codes: IEA electronic annotation

Associated genes (1):
- Zic1 (Zic family zinc finger 1): implicated via orthology, IEA based on ZIC1 (Hsa)
